Organism: Canis lupus familiaris
Source: Gene Ontology annotations
Aspect: biological process
Evidence codes: IBA biological aspect of ancestor; IEA electronic annotation

Genes annotated directly (1):
- LDHD: involved in, IBA; IEA

GO term: lactate catabolic process
The chemical reactions and pathways resulting in the breakdown of lactate.
Identifier: GO:1903457
Synonyms: lactate breakdown; lactate catabolism; lactate degradation
Parent terms: is a lactate metabolic process; is a monocarboxylic acid catabolic process
